Organism: Gallus gallus
Source: miRDB v6.0
Method: targets predicted by MirTarget, scored from 50 to 100; a score above 80 is most likely real

Predicted targets, score 80 to 90 (76):
ADPGK, ADPRH, ANKDD1A, AP1G1, ARHGAP17, ARHGAP6, ARL6IP5, ATP6V1B2, AUH, BCKDHB, BCL11A, BICDL1, C9ORF152, CAND1, CCSER2, CEP170, COL1A2, CORO1C, CPT1A, CREBRF, CYB5R2, DOCK4, DUT, EIF2S1, EOGT,
FAM124A, FAM162B, FGD6, FOXK1, FRYL, GMFB, GNA14, GPR18, GRID1, GUCD1, IDH3A, IFT52, INPP4A, JAKMIP2, JCAD, KCNS1, KDM6A, KLF13, LOC101747868, LOC107051846, MAGI3, MAPK8, MOSPD2, MSRB3, MUSTN1,
MXD4, NTRK2, PACC1, PAK6, PERPA, PNN, PPP2R5C, PREP, RBM26, RBM45, RIMS1, RNF111, RPS6KA1, RWDD3, SCAF8, SESN3, SUMO2, TMEM52B, TNFAIP8L3, TPP2, TSTD1, UNC119B, XKR4, XKR6, ZBTB43,
ZFHX3

Predicted targets, score 90 to 100 (34):
ASB7, BBS5, BLOC1S6, CDK6, CDKL5, CHDH, CLCN3, CRTC1, CTNND1, DNAAF9, ELL2, EXOC3L4, FRMD4B, GAS7, HRH3, KRT7, LOC107053246, LOC422151, LPIN2, MAN2A1, MEOX2, PLCXD2, PTBP1, PXYLP1, RALGAPB,
SLC30A9, SLC38A6, SLC4A10, SPRED1, TIPRL, TMEM14C, UBN1, USP9, ZFPM2

Transcript models since retired from RefSeq, score 80 or more (61):
- XM_003641125
- XM_004935493
- XM_004935494
- XM_004938480
- XM_004938482
- XM_004938488
- XM_004938489
- XM_004938611
- XM_004938613
- XM_004941288
- XM_004941290
- XM_004941292
- XM_004941906
- XM_004944816
- XM_004947083
- XM_015274672
- XM_015277773
- XM_015277780
- XM_015278746
- XM_015278760
- XM_015280251
- XM_015280252
- XM_015281248
- XM_015281249
- XM_015283870
- XM_015285499
- XM_015285500
- XM_015285501
- XM_015286046
- XM_015286277
- XM_015286278
- XM_015286512
- XM_015286513
- XM_015286795
- XM_015287275
- XM_015287276
- XM_015287278
- XM_015287280
- XM_015287281
- XM_015287475
- XM_015287966
- XM_015287969
- XM_015287974
- XM_015288439
- XM_015290845
- XM_015290847
- XM_015290848
- XM_015290852
- XM_015290853
- XM_015291599
- XM_015293130
- XM_015293210
- XM_015294047
- XM_015295215
- XM_015295220
- XM_015296407
- XM_015296702
- XM_015296735
- XM_015298931
- XM_419584
- XM_422361

microRNA: gga-miR-6640-5p
